Disease: retinitis pigmentosa
Species: Danio rerio
Database: Alliance of Genome Resources disease annotations
Description: A retinal degeneration characterized by the gradual deterioration of the photoreceptors or the retinal pigment epithelium of the retina leading to progressive sight loss.
Identifier: DOID:10584
Synonyms: pericentral pigmentary retinopathy; pigmentary retinopathies; pigmentary retinopathy; RP; tapetoretinal degeneration; tapetoretinal degenerations
Parent terms: is a retinal degeneration; is a fundus dystrophy; is a Hereditary Eye Diseases
Child terms with annotated genes: Usher syndrome (20); Alstrom syndrome (1); retinitis pigmentosa 107 (1); retinitis pigmentosa 108 (1); isolated microphthalmia 5 (1); retinitis pigmentosa 76 (1); retinitis pigmentosa 96 (2); retinitis pigmentosa 93 (1); retinitis pigmentosa 91 (3); retinitis pigmentosa 92 (1); retinitis pigmentosa 79 (1); retinitis pigmentosa 98 (1); retinitis pigmentosa 97 (1); retinitis pigmentosa 80 (1); retinitis pigmentosa 95 (2); retinitis pigmentosa 78 (2); retinitis pigmentosa 99 (1); retinopathy-sensory neuropathy syndrome (1); Senior-Loken syndrome 4 (1); retinitis pigmentosa 100 (1); retinitis pigmentosa 101 (1); early-childhood-onset neurodegeneration with retinitis pigmentosa, sensorineural hearing loss, and demyelinating peripheral neuropathy (2); multiple congenital anomalies-hypotonia-seizures syndrome 3 (1); PHARC syndrome (1); cone-rod dystrophy 14 (2); retinitis pigmentosa 77 (1); retinal cone dystrophy 4 (2); short stature, hearing loss, retinitis pigmentosa, and distinctive facies (1); short-rib thoracic dysplasia 9 with or without polydactyly (1); Leber congenital amaurosis 14 (3); Leber congenital amaurosis 3 (1); retinitis pigmentosa 59 (1); retinitis pigmentosa 20 (3); retinitis pigmentosa 19 (2); retinitis pigmentosa 32 (1); retinitis pigmentosa 18 (1); retinitis pigmentosa 35 (1); retinitis pigmentosa 12 (3); retinitis pigmentosa 67 (1); retinitis pigmentosa 39 (1); retinitis pigmentosa 75 (1); retinitis pigmentosa 58 (1); retinitis pigmentosa 71 (1); retinitis pigmentosa 54 (2); retinitis pigmentosa 28 (1); retinitis pigmentosa 33 (1); retinitis pigmentosa 38 (1); retinitis pigmentosa 26 (1); retinitis pigmentosa 47 (2); retinitis pigmentosa 55 (1); retinitis pigmentosa 56 (2); retinitis pigmentosa 4 (7); retinitis pigmentosa 61 (1); retinitis pigmentosa 68 (2); retinitis pigmentosa 40 (1); retinitis pigmentosa 41 (2); retinitis pigmentosa 49 (2); retinitis pigmentosa 43 (1); retinitis pigmentosa 62 (1); retinitis pigmentosa 14 (2)
Evidence codes: IC inferred by curator; IEA electronic annotation; TAS traceable author statement

Associated genes (97):
- abca4a (ATP binding cassette subfamily A member 4a): implicated via orthology, IEA based on ABCA4 (Hsa)
- abca4b (ATP binding cassette subfamily A member 4b): implicated via orthology, IEA based on ABCA4 (Hsa)
- adgrv1 (adhesion G protein-coupled receptor V1): implicated, TAS (rmc22) PMID:37371069
- agtpbp1 (ATP/GTP binding carboxypeptidase 1): implicated via orthology, IEA based on Agtpbp1 (Mmu)
- aifm1 (apoptosis inducing factor mitochondria associated 1): marker via orthology, IEA based on Aifm1 (Rno)
- aipl1 (AIP like 1 HSP90 co-chaperone): implicated via orthology, IEA based on AIPL1 (Hsa)
- bcan (brevican): marker via orthology, IEA based on BCAN (Hsa)
- ca4a (carbonic anhydrase 4a): implicated via orthology, IEA based on CA4 (Hsa)
- ca4b (carbonic anhydrase 4b): implicated via orthology, IEA based on CA4 (Hsa)
- cat (catalase): implicated via orthology, IEA based on CAT (Hsa)
- ccdc66 (coiled-coil domain containing 66): implicated via orthology, IEA based on Ccdc66 (Mmu)
- cerkl (CERK like autophagy regulator): implicated, TAS (hzu3) PMID:42023663 | implicated via orthology, IEA based on CERKL (Hsa)
- cfap418 (cilia and flagella associated protein 418): implicated via orthology, IEA based on Cfap418 (Mmu)
- clrn1 (clarin 1): implicated via orthology, IEA based on Clrn1 (Rno)
- cnga1a (cyclic nucleotide gated channel subunit alpha 1a): implicated via orthology, IEA based on CNGA1 (Hsa)
- cnga1b (cyclic nucleotide gated channel subunit alpha 1b): implicated via orthology, IEA based on CNGA1 (Hsa)
- cngb1a (cyclic nucleotide gated channel subunit beta 1a): implicated via orthology, IEA based on CNGB1 (Hsa), Cngb1 (Mmu)
- crb1 (crumbs cell polarity complex component 1): implicated via orthology, IEA based on CRB1 (Hsa); IEA based on CRB1 (Hsa), crb (Dme)
- crb2a (crumbs cell polarity complex component 2a): implicated via orthology, IEA based on Crb2 (Mmu), crb (Dme)
- crb2b (crumbs cell polarity complex component 2b): implicated via orthology, IEA based on Crb2 (Mmu), crb (Dme)
- cwc27 (CWC27 spliceosome associated cyclophilin): implicated via orthology, IEA based on CWC27 (Hsa), Cwc27 (Mmu)
- dact2 (dishevelled binding antagonist of beta catenin 2): implicated, TAS PMID:32454406
- dhx38 (DEAH-box helicase 38): implicated via orthology, IEA based on PRP16 (Sce)
- edn1 (endothelin 1): marker via orthology, IEA based on EDN1 (Hsa)
- epg5 (ectopic P-granules 5 autophagy tethering factor): implicated via orthology, IEA based on Epg5 (Mmu)
- exorh (extra-ocular rhodopsin): implicated via orthology, IEA based on RHO (Hsa)
- eys (EGF-like photoreceptor maintenance factor): implicated, IC PMID:33514863
- fdxr (ferredoxin reductase): implicated via orthology, IEA based on ARH1 (Sce)
- fgfr2 (fibroblast growth factor receptor 2): implicated via orthology, IEA based on Fgfr2 (Rno)
- fscn2a (fascin actin-bundling protein 2, retinal a): implicated via orthology, IEA based on FSCN2 (Hsa)
- fscn2b (fascin actin-bundling protein 2, retinal b): implicated via orthology, IEA based on FSCN2 (Hsa)
- fsd1l (fibronectin type III and SPRY domain containing 1 like): implicated via orthology, IEA based on FSD1L (Hsa)
- grin2ba (glutamate ionotropic receptor NMDA type subunit 2B a): marker via orthology, IEA based on Grin2b (Rno)
- grin2bb (glutamate ionotropic receptor NMDA type subunit 2B b): marker via orthology, IEA based on Grin2b (Rno)
- gucy2d (guanylate cyclase 2D, retinal): implicated via orthology, IEA based on GUCY2D (Hsa)
- gucy2f (guanylate cyclase 2F, retinal): implicated via orthology, IEA based on GUCY2D (Hsa)
- hgfa (hepatocyte growth factor a): marker via orthology, IEA based on HGF (Hsa)
- hgfb (hepatocyte growth factor b): marker via orthology, IEA based on HGF (Hsa)
- hk1 (hexokinase 1): implicated via orthology, IEA based on HK1 (Hsa)
- ift27 (intraflagellar transport 27 homolog (Chlamydomonas)): implicated, TAS (zf4178) PMID:38310983
- impdh1a (inosine monophosphate dehydrogenase 1a): implicated via orthology, IEA based on IMPDH1 (Hsa)
- impdh1b (inosine monophosphate dehydrogenase 1b): implicated via orthology, IEA based on IMPDH1 (Hsa)
- kl (klotho): marker via orthology, IEA based on Kl (Rno)
- lrata (lecithin retinol acyltransferase a): implicated via orthology, IEA based on LRAT (Hsa)
- lratb.1 (lecithin retinol acyltransferase b, tandem duplicate 1): implicated via orthology, IEA based on LRAT (Hsa)
- m17 (IL-6 subfamily cytokine M17): marker via orthology, IEA based on Cntf (Rno)
- med12 (mediator complex subunit 12): implicated via orthology, IEA based on MED12 (Hsa)
- mfrp (membrane frizzled-related protein): implicated via orthology, IEA based on MFRP (Hsa)
- mfsd8 (major facilitator superfamily domain containing 8): implicated via orthology, IEA based on MFSD8 (Hsa)
- ngfa (nerve growth factor a (beta polypeptide)): marker via orthology, IEA based on Ngf (Rno)
- ngfb (nerve growth factor b (beta polypeptide)): marker via orthology, IEA based on Ngf (Rno)
- nrl (neural retina leucine zipper): implicated via orthology, IEA based on NRL (Hsa)
- ofd1 (OFD1 centriole and centriolar satellite protein): implicated via orthology, IEA based on OFD1 (Hsa)
- opn4a (opsin 4a (melanopsin)): implicated via orthology, IEA based on ninaE (Dme)
- opn4b (opsin 4b): implicated via orthology, IEA based on ninaE (Dme)
- opn4xa (opsin 4xa): implicated via orthology, IEA based on ninaE (Dme)
- opn4xb (opsin 4xb): implicated via orthology, IEA based on ninaE (Dme)
- pde6a (phosphodiesterase 6A, cGMP-specific, rod, alpha): implicated via orthology, IEA based on Pde6a (Mmu) | implicated, TAS (sa14581) PMID:34095146
- pde6b (phosphodiesterase 6B, cGMP-specific, rod, beta): implicated via orthology, IEA based on Pde6b (Mmu)
- pde6gb (phosphodiesterase 6G, cGMP-specific, rod, gamma, paralog b): implicated via orthology, IEA based on Pde6g (Mmu)
- poc5 (POC5 centriolar protein homolog (Chlamydomonas)): implicated, TAS PMID:29272404
- prpf3 (PRP3 pre-mRNA processing factor 3 homolog (yeast)): implicated via orthology, IEA based on PRPF3 (Hsa)
- prpf31 (PRP31 pre-mRNA processing factor 31 homolog (yeast)): implicated via orthology, IEA based on PRP31 (Sce), Prp31 (Dme) | implicated, TAS PMID:21051334; TAS PMID:21801444
- prpf4 (pre-mRNA splicing tri-snRNP complex factor PRPF4): implicated, TAS PMID:21051334
- prpf8 (pre-mRNA processing factor 8): implicated via orthology, IEA based on PRPF8 (Hsa), prp-8 (Cel)
- prph2a (peripherin 2a (retinal degeneration, slow)): implicated via orthology, IEA based on PRPH2 (Hsa)
- prph2b (peripherin 2b (retinal degeneration, slow)): implicated via orthology, IEA based on PRPH2 (Hsa)
- prps1a (phosphoribosyl pyrophosphate synthetase 1A): implicated via orthology, IEA based on PRPS1 (Hsa)
- prps1b (phosphoribosyl pyrophosphate synthetase 1B): implicated via orthology, IEA based on PRPS1 (Hsa)
- ptena (phosphatase and tensin homolog A): marker via orthology, IEA based on Pten (Rno)
- ptenb (phosphatase and tensin homolog B): marker via orthology, IEA based on Pten (Rno)
- rgra (retinal G protein coupled receptor a): implicated via orthology, IEA based on RGR (Hsa)
- rgrb (retinal G protein coupled receptor b): implicated via orthology, IEA based on RGR (Hsa)
- rho (rhodopsin): implicated, TAS (fl6) PMID:30210230; TAS (fl7) PMID:30210230; TAS (fl9) PMID:30210230; 2 more | implicated via orthology, IEA based on RHO (Hsa)
- rhol (rhodopsin, like): implicated via orthology, IEA based on RHO (Hsa)
- rlbp1a (retinaldehyde binding protein 1a): implicated, TAS (zh8) PMID:34668483 | implicated via orthology, IEA based on RLBP1 (Hsa)
- rlbp1b (retinaldehyde binding protein 1b): implicated via orthology, IEA based on RLBP1 (Hsa)
- rp2 (RP2 activator of ARL3 GTPase): implicated via orthology, IEA based on RP2 (Hsa)
- rpe65a (retinoid isomerohydrolase RPE65 a): implicated via orthology, IEA based on RPE65 (Hsa)
- rpe65b (retinoid isomerohydrolase RPE65 b): implicated via orthology, IEA based on RPE65 (Hsa)
- rpe65c (retinoid isomerohydrolase RPE65 c): implicated via orthology, IEA based on RPE65 (Hsa)
- rpgra (retinitis pigmentosa GTPase regulator a): implicated via orthology, IEA based on RPGR (Hsa)
- rpgrb (retinitis pigmentosa GTPase regulator b): implicated via orthology, IEA based on RPGR (Hsa)
- rpgrip1 (RPGR interacting protein 1): implicated, TAS (fh314) PMID:34209942; TAS (fh314) PMID:33049273 | implicated via orthology, IEA based on RPGRIP1 (Hsa)
- serpinf1 (serpin peptidase inhibitor, clade F (alpha-2 antiplasmin, pigment epithelium derived factor), member 1): implicated via orthology, IEA based on SERPINF1 (Hsa)
- slc6a6a (solute carrier family 6 member 6a): implicated via orthology, IEA based on Slc6a6 (Mmu)
- slc6a6b (solute carrier family 6 member 6b): implicated via orthology, IEA based on Slc6a6 (Mmu)
- snrnp200 (small nuclear ribonucleoprotein 200 (U5)): implicated via orthology, IEA based on BRR2 (Sce), SNRNP200 (Hsa)
- sod1 (superoxide dismutase 1, soluble): implicated via orthology, IEA based on SOD1 (Hsa)
- tmem67 (transmembrane protein 67): implicated via orthology, IEA based on TMEM67 (Hsa)
- trnt1 (tRNA nucleotidyl transferase, CCA-adding, 1): implicated via orthology, IEA based on TRNT1 (Hsa)
- tulp1a (TUB like protein 1a): implicated via orthology, IEA based on TULP1 (Hsa)
- tulp1b (TUB like protein 1b): implicated via orthology, IEA based on TULP1 (Hsa)
- ush2a (Usher syndrome 2A (autosomal recessive, mild)): implicated, TAS (rmc1) PMID:33895329 | implicated via orthology, IEA based on USH2A (Hsa)
- vegfaa (vascular endothelial growth factor Aa): marker via orthology, IEA based on VEGFA (Hsa)
- vegfab (vascular endothelial growth factor Ab): marker via orthology, IEA based on VEGFA (Hsa)
- wdr19 (WD repeat domain 19): implicated via orthology, IEA based on WDR19 (Hsa)

Further genes annotated to more specific terms (110):
nr2e3, slc7a14b, ahr1a, guca1ab.1, arl3b, cacna2d4b, ahr1b, tbc1d32, impg2a, toporsb, arl3a, vwa8, idh3a, nphp4, pnpla7b, sema4ab, pdzd7a, klc4, impg2b, flvcr1, hkdc1, pcare1, ift140, mt-atp6, rbp3,
arhgef18b, rx1, si:ch211-1e14.1, cib2, znf513a, sagb, idh3b, spata7, hgsnat, nek2, rp1l1b, ttll5, idh3g, cacna2d4a, pcyt1ab, tmem216, dhdds, ush1ga, alms1, hars, crx, clcc1, pcare2, pnpla6, lratb.2,
pcdh15b, whrnb, tfam, rom1b, bbs2, guca1b, slc7a14a, exosc2, klc1b, arhgef18a, impg1b, rpgrip1l, whrna, pomgnt1, cc2d2a, rx2, myo7aa, pigt, agbl5, pdzd7b, ush1gb, poc1b, saxo6, ift172, prom1a,
znf408, rp1l1a, cln3, iqcb1, ush1c, abhd12, fam161a, cdh23, rp9, toporsa, prpf6, si:dkeyp-27e10.3, ttc8, best1, mak, kiz, guca1aa, si:dkey-192p21.6, rom1a, arl2bp, slc4a7, pcyt1aa, prom1b, reep6, myo7ab,
mertka, pcdh15a, arl6, klhl7, saga, kif3b, espn, otx5, arsg, cfap20
